phosphatidylserine acyl-chain remodeling (GO:0036150)
Homo sapiens, miEAA, GO Annotations indirect mature

microRNAs (201):
hsa-miR-103b, hsa-miR-6847-5p, hsa-miR-3714, hsa-miR-6731-5p, hsa-miR-129-5p, hsa-miR-6827-5p, hsa-miR-8485, hsa-miR-6499-3p, hsa-miR-548ag, hsa-miR-4722-3p, hsa-miR-27b-3p, hsa-miR-4428, hsa-miR-4284, hsa-miR-185-5p, hsa-miR-874-5p, hsa-miR-218-5p, hsa-miR-3121-5p, hsa-miR-6825-5p, hsa-miR-4735-3p, hsa-miR-920, hsa-miR-183-3p, hsa-miR-4525, hsa-miR-6891-5p, hsa-miR-449b-3p, hsa-miR-143-5p,
hsa-miR-32-5p, hsa-miR-6821-3p, hsa-miR-302c-3p, hsa-miR-504-3p, hsa-miR-4719, hsa-miR-6810-3p, hsa-miR-7106-5p, hsa-miR-4257, hsa-miR-6801-3p, hsa-miR-939-5p, hsa-miR-3606-3p, hsa-miR-3667-3p, hsa-miR-3913-5p, hsa-miR-6836-3p, hsa-miR-1275, hsa-miR-4452, hsa-miR-5591-5p, hsa-miR-6726-5p, hsa-miR-496, hsa-miR-192-5p, hsa-miR-6748-5p, hsa-miR-30a-5p, hsa-miR-6734-3p, hsa-miR-7977, hsa-miR-4723-5p,
hsa-miR-6513-5p, hsa-miR-7112-5p, hsa-miR-4701-3p, hsa-miR-6885-3p, hsa-miR-1306-5p, hsa-miR-215-5p, hsa-miR-506-3p, hsa-miR-4476, hsa-miR-6876-5p, hsa-miR-3679-3p, hsa-miR-6790-3p, hsa-miR-4762-5p, hsa-miR-6769a-5p, hsa-miR-124-3p, hsa-miR-513c-3p, hsa-miR-125a-3p, hsa-miR-3977, hsa-miR-3150a-3p, hsa-miR-4310, hsa-miR-3074-5p, hsa-miR-149-3p, hsa-miR-4297, hsa-miR-1262, hsa-miR-6788-5p, hsa-miR-4423-5p,
hsa-miR-4794, hsa-let-7b-5p, hsa-miR-98-5p, hsa-miR-24-3p, hsa-miR-4726-5p, hsa-miR-27a-3p, hsa-miR-3173-3p, hsa-miR-519d-5p, hsa-miR-5581-5p, hsa-miR-3689b-3p, hsa-miR-6778-3p, hsa-miR-4736, hsa-miR-3149, hsa-miR-6721-5p, hsa-miR-4282, hsa-miR-6785-5p, hsa-miR-4327, hsa-miR-4781-3p, hsa-miR-1273h-5p, hsa-miR-4644, hsa-miR-132-3p, hsa-miR-7111-5p, hsa-miR-3613-3p, hsa-miR-155-5p, hsa-miR-3178,
hsa-miR-766-5p, hsa-miR-3689a-3p, hsa-miR-6800-3p, hsa-miR-2467-5p, hsa-miR-4477a, hsa-miR-3127-3p, hsa-miR-887-5p, hsa-miR-6868-3p, hsa-miR-8085, hsa-miR-6791-3p, hsa-miR-5010-5p, hsa-miR-4536-5p, hsa-miR-149-5p, hsa-miR-664a-5p, hsa-miR-4640-5p, hsa-miR-6763-5p, hsa-miR-4793-3p, hsa-miR-1-3p, hsa-miR-3175, hsa-miR-519e-5p, hsa-miR-764, hsa-miR-122-5p, hsa-miR-6870-5p, hsa-miR-3934-5p, hsa-miR-6736-5p,
hsa-miR-7113-3p, hsa-miR-512-3p, hsa-miR-92a-3p, hsa-miR-744-3p, hsa-miR-6747-3p, hsa-miR-6499-5p, hsa-miR-6829-3p, hsa-miR-6752-3p, hsa-miR-5695, hsa-miR-222-3p, hsa-miR-3910, hsa-miR-30b-3p, hsa-miR-520f-3p, hsa-miR-625-5p, hsa-miR-6762-5p, hsa-miR-6501-5p, hsa-miR-30c-2-3p, hsa-miR-18a-5p, hsa-miR-3152-5p, hsa-miR-4774-3p, hsa-miR-6799-5p, hsa-miR-4665-5p, hsa-miR-668-3p, hsa-miR-744-5p, hsa-miR-5698,
hsa-miR-6756-3p, hsa-miR-4300, hsa-miR-5693, hsa-miR-513b-5p, hsa-miR-5011-3p, hsa-miR-6883-5p, hsa-miR-513a-5p, hsa-miR-513a-3p, hsa-miR-6727-3p, hsa-miR-450a-1-3p, hsa-miR-143-3p, hsa-miR-328-3p, hsa-miR-4306, hsa-miR-6779-5p, hsa-miR-548ai, hsa-miR-3122, hsa-miR-6826-3p, hsa-miR-7974, hsa-miR-548as-3p, hsa-miR-412-3p, hsa-miR-3652, hsa-miR-515-5p, hsa-miR-3934-3p, hsa-miR-4291, hsa-miR-4473,
hsa-miR-570-5p, hsa-miR-30c-1-3p, hsa-miR-4430, hsa-miR-483-3p, hsa-miR-1343-5p, hsa-miR-18b-5p, hsa-miR-3689c, hsa-miR-6090, hsa-miR-198, hsa-miR-4728-5p, hsa-miR-383-3p, hsa-miR-548ba, hsa-miR-181b-5p, hsa-miR-4325, hsa-miR-561-3p, hsa-miR-6769b-5p, hsa-miR-6069, hsa-miR-7157-5p, hsa-miR-7-5p, hsa-miR-3135b, hsa-miR-6780a-5p, hsa-miR-636, hsa-miR-1539, hsa-miR-6850-3p, hsa-miR-375-3p,
hsa-miR-6845-5p
